# GO0090005 negative regulation of establishment of protein localization in plasma membrane

Organism: Homo sapiens
Source: miEAA, miRWalk GO mature

microRNAs (14):
- hsa-let-7c-5p
- hsa-let-7g-5p
- hsa-miR-1-3p
- hsa-miR-122-5p
- hsa-miR-133a-3p
- hsa-miR-21-5p
- hsa-miR-23b-3p
- hsa-miR-30a-5p
- hsa-miR-335-5p
- hsa-miR-375-3p
- hsa-miR-484
- hsa-mir-491
- hsa-miR-491-5p
- hsa-miR-590-3p
